Spongiform Encephalopathy with Neuropsychiatric Features
Homo sapiens, Rat Genome Database disease ontology annotations

Identifier: DOID:9005780
Parent terms: is a disease of mental health; is a prion disease; is a Nervous System Heredodegenerative Disorders
Evidence codes: EXP inferred from experiment; IAGP association of genotype and phenotype

Genes annotated directly (1):
- PRNP (prion protein (Kanno blood group)): EXP from CTD; IAGP from ClinVar; IAGP from OMIM; 5 more
